Organism: Homo sapiens
Source: TFLink, small-scale evidence

Targets (2):
- IGFBP3 (insulin like growth factor binding protein 3): inferred by curator [TRRUST]; PMID 15637592, 29087512
- MME (membrane metalloendopeptidase): inferred by curator [TRRUST]; PMID 15637592, 29087512

Transcription factor: HOXC6 (homeobox C6)
